Organism: Homo sapiens
Source: miEAA, miRWalk GO mature

microRNAs (24):
- hsa-let-7b-5p
- hsa-miR-16-5p
- hsa-miR-98-5p
- hsa-miR-103a-3p
- hsa-miR-423-5p
- hsa-miR-196a-5p
- hsa-let-7a-5p
- hsa-miR-125a-5p
- hsa-miR-181a-5p
- hsa-miR-192-5p
- hsa-miR-484
- hsa-miR-92b-3p
- hsa-miR-215-5p
- hsa-miR-186-5p
- hsa-miR-155-5p
- hsa-miR-15b-5p
- hsa-miR-21-5p
- hsa-miR-335-5p
- hsa-miR-548b-3p
- hsa-miR-7-5p
- hsa-miR-125b-5p
- hsa-let-7f-5p
- hsa-miR-877-5p
- hsa-miR-23b-3p

microRNA set: GO0070530 k63 linked polyubiquitin binding
